GO term: intracellular magnesium ion homeostasis
Species: Gallus gallus
Database: Gene Ontology annotations
Description: A homeostatic process involved in the maintenance of a steady state level of magnesium ions within a cell.
Identifier: GO:0010961
Synonyms: cellular magnesium ion homeostasis
Parent terms: is a magnesium ion homeostasis; is a intracellular monoatomic cation homeostasis
Aspect: biological process
Evidence codes: IEA electronic annotation

Genes annotated directly (3):
- SLC41A1 (solute carrier family 41 member 1): involved in, IEA
- TMEM94 (transmembrane protein 94): involved in, IEA
- A0A8V0YTP2: involved in, IEA
